# Familial Hypophosphatemic Rickets

Organism: Homo sapiens
Source: Harmonizome dataset DisGeNET Gene-Disease Associations
Set type: disease
Association: gene-disease associations curated from genetic association studies
Measurement: genetic association by data aggregation from genome-wide association and other genetic association studies

Genes (42):
FGF23 PHEX FGF9 ETFA L1CAM SPP1 IFNG VDR TNF MUC1 FGF14 TBPL1 ACTB KRAS SLC34A3 ENPP1 FGF20 CYP27B1 MEPE AVPR2 IL17A GH1 FAM20C HRAS AR
NRAS DMP1 SGK3 BGLAP SLC2A2 CYP24A1 XPR1 POTEF KL RAPGEF5 SERPINF1 PTH TYRP1 GNAS CLCN5 RELB COX8A

Link: https://www.disgenet.org/browser/0/1/0/C3536983
